microRNA set: OR2L2
Species: Homo sapiens
Database: miEAA, miRTarBase mature

microRNAs (1):
- hsa-miR-335-5p
